# PMC4909989-ncomms11840-s2.xlsx-down-regulate-RBM4 YAP

Organism: Homo sapiens
Source: Enrichr library Rummagene signatures
Set type: gene sets mined from supplementary tables of open-access papers
Resource: https://rummagene.com/

Labelled down (162):
ACAD8, ACMSD, ACRV1, ACTRT3, AGAP2, ALG13, ALOX12, ANKHD1, ANKHD1-EIF4EBP3, ANKRD10, ARMC6, ATP5MC1, ATRIP, AVEN, BTBD10, C1QTNF9, C1QTNF9B, CA7, CARNMT1, CATSPERZ, CCN6, CCR10, CERKL, CHURC1-FNTB, CIB2,
CKMT2, CLEC12A, CLEC2L, CMTM1, COX14, CREB3L4, CTRL, CXCR6, DCTPP1, DMAC1, DPM3, DUS4L, DUSP28, EMC2, ENDOG, EPOR, ERCC1, FADS2, FAHD2A, FAHD2B, FAM151A, FNTB, FSBP, GALT, GCHFR,
GLIPR1L1, GLMP, GNRH1, GPR137, GPR88, GPX3, GRAP, GRAPL, GULP1, HAUS7, HCK, HCST, HIGD1B, HIGD1C, HNRNPH2, HOXC9, HSPA12B, IL3RA, INCA1, IPPK, ITPA, KAT5, KCNMA1, KHDC1, KHDC1L,
KIRREL3, KLRC4-KLRK1, KLRK1, KRT17, LKAAEAR1, LNP1, MAML1, MATCAP2, MBOAT4, MC1R, MDP1, MED11, MMP24, MRM3, MYCBP, MYLK, MYO19, MYT1, NCAPH2, NOD1, NOSTRIN, NPB, NUTM2A, NUTM2B, NUTM2D,
NUTM2E, NUTM2F, NUTM2G, OR2A1, OR2A42, OR6F1, PARP9, PCDHA5, PERM1, PIANP, PKP3, PMM2, PPAN, PPAN-P2RY11, PPP4R4, PRR15L, PTCD1, RASD2, RDM1, RFFL, RHNO1, RILPL2, S100A9, SCO2, SFT2D3,
SGCG, SGPP2, SHMT1, SLC9B1, SMIM29, SMN1, SMN2, SNX15, SOCS1, SPAG8, SPATA25, SRRD, STEAP1, STEAP1B, SULT1A1, SULT1A2, SULT1A3, SULT1A4, SUMO1, SUOX, TDP2, TGIF2, TIMM22, TLCD3A, TMED1,
TMED8, TMEM102, TMEM68, TRHR, TRIM11, TRIM17, TRMU, TSLIG1, TSPO2, TTI1, ZNF880, ZNHIT2

Study: PMC4909989
